regulation of pentose-phosphate shunt
Homo sapiens, Gene Ontology annotations

Any process that modulates the frequency, rate or extent of the pentose-phosphate shunt, the process in which glucose is oxidized, coupled to NADPH synthesis.

Identifier: GO:0043456
Synonyms: regulation of pentose phosphate pathway; regulation of pentose phosphate shunt; regulation of pentose-phosphate pathway
Parent terms: is a regulation of generation of precursor metabolites and energy; is a regulation of carbohydrate catabolic process; is a regulation of NADP metabolic process
Regulates: regulates pentose-phosphate shunt
Child terms with annotated genes: negative regulation of pentose-phosphate shunt (2); positive regulation of pentose-phosphate shunt (4)
Aspect: biological process
Evidence codes: IBA biological aspect of ancestor; IEA electronic annotation; IMP mutant phenotype

Genes annotated directly (1):
- TIGAR (TP53 induced glycolysis regulatory phosphatase): involved in, IMP PMID:25928429; IBA; IEA

Further genes annotated to more specific terms (5):
- MTOR (mechanistic target of rapamycin kinase)
- TP53 (tumor protein p53)
- RPTOR (regulatory associated protein of MTOR complex 1)
- ALDOB (aldolase, fructose-bisphosphate B)
- MLST8 (MTOR associated protein MLST8)
